Organism: Schizosaccharomyces pombe
Source: PomBase single-locus phenotype annotations

Genes whose perturbation gives this phenotype (1):
- gcn5 (SAGA complex histone acetyltransferase catalytic subunit Gcn5): gcn5delta (deletion, Substance quantification) PMID:22992726

Phenotype: increased leucine import
A cellular process phenotype observed in the vegetative growth phase of the life cycle in which the import of leucine into the cell occurs to a greater extent than normal.
Identifier: FYPO:0002990
Synonyms: increased L-leucine import across plasma membrane; increased leucine import during vegetative growth; increased leucine import into cell; increased leucine uptake
Parent terms: is a abnormal leucine import
